tRNA (guanosine(9)-N1)-methyltransferase activity
Caenorhabditis elegans, Gene Ontology annotations

Catalysis of the reaction: guanosine9 in tRNA + S-adenosyl-L-methionine = H+ + N1-methylguanosine9 in tRNA + S-adenosyl-L-homocysteine.

Identifier: GO:0052905
Synonyms: tRNA (guanine(9)-N(1))-methyltransferase activity; tRNA (guanosine(9)-N(1))-methyltransferase activity; tRNA (guanosine(9)-N1-)-methyltransferase activity
Parent terms: is a tRNA (guanine) methyltransferase activity
Aspect: molecular function
Evidence codes: IEA electronic annotation

Genes annotated directly (1):
- trmt-10A (tRNA (guanine(9)-N(1))-methyltransferase): enables, IEA
